Organism: Macaca mulatta
Source: Gene Ontology annotations
Aspect: molecular function
Evidence codes: IBA biological aspect of ancestor; IEA electronic annotation

Genes annotated directly (5):
- GLRA3 (glycine receptor alpha 3): enables, IEA | contributes to, IBA
- GLRA2 (glycine receptor alpha 2): enables, IEA | contributes to, IBA
- GLRA4 (glycine receptor alpha 4): enables, IEA | contributes to, IBA
- GLRB (glycine receptor beta): enables, IEA | contributes to, IBA; IEA
- GLRA1 (glycine receptor alpha 1): contributes to, IBA | enables, IEA

GO term: extracellularly glycine-gated chloride channel activity
Enables the transmembrane transfer of a chloride ion by a channel that opens when glycine is bound by the channel complex or one of its constituent parts on the extracellular side of the plasma membrane.
Identifier: GO:0016934
Synonyms: extracellular-glycine-gated chloride channel activity
Parent terms: is a inhibitory extracellular ligand-gated monoatomic ion channel activity; is a chloride channel activity; is a extracellularly glycine-gated ion channel activity; is a ligand-gated monoatomic anion channel activity
